# AGCGGUU

Organism: Gallus gallus
Source: miEAA, miRBase Seed family mature

microRNAs (1):
gga-miR-12260-5p
